cell division
Xenopus tropicalis, Gene Ontology annotations

The process resulting in division and partitioning of components of a cell to form more cells; may or may not be accompanied by the physical separation of a cell into distinct, individually membrane-bounded daughter cells.

Identifier: GO:0051301
Parent terms: is a cellular process
Child terms with annotated genes: cytokinesis (57); asymmetric cell division (1); stem cell division (3); forebrain ventricular zone progenitor cell division (1); embryonic cleavage (1); spermatocyte division (1); neuroblast division (2)
Aspect: biological process
Evidence codes: IBA biological aspect of ancestor; IEA electronic annotation; ISS sequence or structural similarity

Genes annotated directly (1):
- klhl22 (kelch like family member 22): acts upstream of or within, IEA; ISS

Genes annotated directly: acts upstream of or within, IEA (21):
cdc25a, cdc25b, cdc25c, cdc6, cks1b, cks2, dsn1, knl1, LOC100486631, lzts2, ncapd3, septin2, ska1, ska2, spag5, spc25, specc1l, stag1, stag2, stag3, XB5832479

Genes annotated directly: involved in, IBA (6):
anapc7, cdc16, cdc23, cdc27, rgs14, spart

Further genes annotated to more specific terms (62):
- akna (AT-hook transcription factor)
- anln (anillin, actin binding protein)
- anxa11 (annexin A11)
- aurkb (aurora kinase B)
- birc5 (baculoviral IAP repeat containing 5)
- birc5l (baculoviral IAP repeat-containing 5 like)
- cep55 (centrosomal protein 55kDa)
- cfl1 (cofilin 1 (non-muscle))
- cfl2 (cofilin 2 (non-muscle))
- chmp4b (charged multivesicular body protein 4B)
- cit (citron rho-interacting serine/threonine kinase)
- cntrob (centrobin, centriole duplication and spindle assembly protein)
- cul3 (cullin 3)
- dct (dopachrome tautomerase)
- dctn3 (dynactin subunit 3)
- ect2 (epithelial cell transforming 2)
- efhc1 (EF-hand domain (C-terminal) containing 1)
- incenp (inner centromere protein)
- insc (INSC, spindle orientation adaptor protein)
- iqgap1 (IQ motif containing GTPase activating protein 1)
- iqgap2 (IQ motif containing GTPase activating protein 2)
- iqgap3 (IQ motif containing GTPase activating protein 3)
- jtb (jumping translocation breakpoint)
- LOC100485551 (protein spire homolog 1)
- LOC100493774 (myosin-10)
- map9 (microtubule associated protein 9)
- mitd1 (microtubule interacting and trafficking domain containing 1)
- mtmr3 (myotubularin related protein 3)
- mtmr4 (myotubularin related protein 4)
- mtrr (5-methyltetrahydrofolate-homocysteine methyltransferase reductase)
- myh7b (myosin, heavy chain 7B, cardiac muscle, beta)
- nusap1 (nucleolar and spindle associated protein 1)
- pdcd6ip (programmed cell death 6 interacting protein)
- plk1 (polo like kinase 1)
- racgap1 (Rac GTPase activating protein 1)
- racgap1.2 (Rac GTPase activating protein 1 gene2)
- rhoc (ras homolog family member C)
- rock1 (Rho-associated, coiled-coil containing protein kinase 1)
- rock2 (Rho-associated, coiled-coil containing protein kinase 2)
- rtkn (rhotekin)
- septin10 (septin 10)
- septin11 (septin 11)
- septin12 (septin 12)
- septin3 (septin 3)
- septin4 (septin 4)
- septin5 (septin 5)
- septin5.2 (septin 5 gene 2)
- septin6 (septin 6)
- septin7 (septin 7)
- septin8 (septin 8)
- septin9 (septin 9)
- snx18 (sorting nexin 18)
- snx33 (sorting nexin 33)
- snx9 (sorting nexin 9)
- spast (spastin)
- spire1 (spire-type actin nucleation factor 1)
- spire2 (spire-type actin nucleation factor 2)
- tdrd12 (tudor domain containing 12)
- topaz1 (testis and ovary specific TOPAZ 1)
- unc119 (unc-119 lipid binding chaperone)
- zfp36l2 (ZFP36 ring finger protein-like 2)
- zfyve26 (zinc finger FYVE-type containing 26)
